GO term: iron incorporation into metallo-sulfur cluster
Species: Candidozyma auris
Database: Gene Ontology annotations
Description: The incorporation of iron into a metallo-sulfur cluster.
Identifier: GO:0018283
Synonyms: iron incorporation into metallo-sulphur cluster
Parent terms: is a iron-sulfur cluster assembly; is a metal incorporation into metallo-sulfur cluster
Aspect: biological process
Evidence codes: IEA electronic annotation

Genes annotated directly (1):
- B9J08_004189: acts upstream of or within, IEA
